Organism: Mus musculus
Source: Enrichr library MGI Mammalian Phenotype Level 4 2024
Set type: genes associated with a phenotype
Resource: http://www.informatics.jax.org/

Genes (11):
- Adck2 (aarF domain containing kinase 2)
- Ghrl (ghrelin)
- Gpbar1 (G protein-coupled bile acid receptor 1)
- Gpr82 (G protein-coupled receptor 82)
- Lep (leptin)
- Nos3 (nitric oxide synthase 3, endothelial cell)
- Pitx1 (paired-like homeodomain transcription factor 1)
- Pnpla7 (patatin-like phospholipase domain containing 7)
- Samd1 (sterile alpha motif domain containing 1)
- Slc25a25 (solute carrier family 25 (mitochondrial carrier, phosphate carrier), member 25)
- Tchp (trichoplein, keratin filament binding)

Set: Abnormal Adipose Tissue Amount MP:0005452
